Organism: Homo sapiens
Source: DSigDB
Evidence: ChEMBL activity

Targets (3):
- GAPDH (glyceraldehyde-3-phosphate dehydrogenase): IC50 15800.0 nM
- HSPA1A; HSPA1B: IC50 332.0 nM
- HSPA8 (heat shock protein family A (Hsp70) member 8): IC50 2730.0 nM

Compound: NSC119911
